Organism: Homo sapiens
Source: MSigDB 2026.2.Hs, GO biological process

Members (5):
- ANKLE1 (ankyrin repeat and LEM domain containing 1)
- DPF2 (double PHD fingers 2)
- FLT3 (fms related receptor tyrosine kinase 3)
- MLF1 (myeloid leukemia factor 1)
- SPI1 (Spi-1 proto-oncogene)

Gene list: GOBP_MYELOID_PROGENITOR_CELL_DIFFERENTIATION
myeloid progenitor cell differentiation
Exact source: GO:0002318
